Organism: Mus musculus
Source: MSigDB 2026.2.Mm, GO biological process

Members (16):
Wnt7a, Bmi1, Gm30731, Cdkn2a, Pofut3, Lbh, Wnt3a, Fut9, Zfp36l2, Tgfb2, Fubp1, Ulk4, Fzd7, Notch1, Hoxb4, Vangl2

Gene set: GOBP_SOMATIC_STEM_CELL_DIVISION
somatic stem cell division
Exact source: GO:0048103
